Organism: Homo sapiens
Source: Gene Ontology annotations
Aspect: molecular function
Evidence codes: IBA biological aspect of ancestor; IDA direct assay; IEA electronic annotation; TAS traceable author statement

Genes annotated directly (5):
- RNASEH1 (ribonuclease H1): enables, IDA PMID:21700224; IEA; IBA
- RNASEH2A (ribonuclease H2 subunit A): enables, IDA PMID:21177858; IEA; IBA
- APEX1 (apurinic/apyrimidinic endodeoxyribonuclease 1): enables, TAS PMID:11286553
- FEN1 (flap structure-specific endonuclease 1): enables, IDA PMID:7961795; IBA
- EXO1 (exonuclease 1): enables, TAS PMID:10364235

Genes annotated directly: enables, IEA (12):
- A0AAQ5BHU3
- ERVK-8 (endogenous retrovirus group K member 8, envelope)
- ERVK-11 (endogenous retrovirus group K member 11)
- ERVK-18 (endogenous retrovirus group K member 18)
- NYNRIN (NYN domain and retroviral integrase containing)
- ERVK-7 (endogenous retrovirus group K member 7)
- ERVK-6 (endogenous retrovirus group K member 6, envelope)
- ERVK-25 (endogenous retrovirus group K member 25)
- ERVK-10 (endogenous retrovirus group K member 10)
- HERVK_113
- ERVK-19 (endogenous retrovirus group K member 19, envelope)
- ERVK-9 (endogenous retrovirus group K member 9)

Complexes and other annotated entities (1):
- RNase H2 complex: enables, IDA PMID:21177858

GO term: RNA-DNA hybrid ribonuclease activity
Catalysis of the endonucleolytic cleavage of RNA in RNA-DNA hybrids to 5'-phosphomonoesters.
Identifier: GO:0004523
Synonyms: calf thymus ribonuclease H activity; ribonuclease H activity; RNase H activity
Parent terms: is a RNA endonuclease activity producing 5'-phosphomonoesters, hydrolytic mechanism
